Organism: Homo sapiens
Source: Enrichr library Virus-Host PPI P-HIPSTer 2020
Set type: human proteins that interact, or are predicted to interact, with a virus or viral protein
Resource: http://phipster.org/

Genes (37):
CSNK2A1, LILRB2, YWHAH, EZR, SQSTM1, CD8A, YWHAZ, IGSF8, NPM1, HSPA5, EP300, ATM, STAT1, UBD, YWHAG, MSN, ARHGEF4, FN1, BAG3, STAT3, GAPDH, YWHAE, YWHAB, APP, KIR3DS1,
SFN, GRB2, TERF2, ITGA4, LILRB1, YWHAQ, UBC, SRC, VCAM1, AP2A1, BRCA1, TERF1

Gene list: Norovirus Hu/GII.4/HS66/2001/USA capsid protein VP1 (gene: VP1)
